# CHD3

Organism: Homo sapiens
Source: Harmonizome dataset Hub Proteins Protein-Protein Interactions
Set type: hub protein
Association: protein-hub protein associations from aggregated protein-protein interaction data
Measurement: association by data aggregation

chromodomain helicase DNA binding protein 3. This gene encodes a member of the CHD family of proteins which are characterized by the presence of chromo (chromatin organization modifier) domains and SNF2-related helicase/ATPase domains. This protein is one of the components of a histone deacetylase complex referred to as the Mi-2/NuRD complex which participates in the remodeling of chromatin by deacetylating histones. Chromatin remodeling is essential for many processes including transcription. Autoantibodies against this protein are found in a subset of patients with dermatomyositis. Three alternatively spliced transcripts encoding different isoforms have been described. [provided by RefSeq, Jul 2008] (NCBI Entrez Gene Database, 1107)

Genes (114):
ACTR1B, ADH5, ALL1, ATP5IF1, BARD1, BCL11B, BCL6, BHLHE40, C4orf17, CASP6, CASP8, CDK2, CHD3, CHD4, CHD5, CHD6, CPE, CRCT1, CREB1, CSNK2A1, CSTF2, CTTN, ENTR1, ESR1, FBP2,
FUBP1, GATAD2A, GATAD2B, GIT1, GPS2, GSK3B, H3C1, HABP4, HDAC1, HDAC2, HMG20B, HSF1, HSPH1, HTT, HYPK, IK, IKZF1, IKZF3, IMMT, IVNS1ABP, KDM1A, KIF15, KPNA2, KPNB1, LRIF1,
LUC7L2, MAFG, MAN2A2, MAPK14, MBD2, MBD3, MBD3L1, MBD3L2, MTA1, MTA2, MTA3, NAB2, NEFL, PAICS, PCMT1, PCNT, PIAS4, POU5F1, PRG2, PRPF40A, PSME1, PTN, PTPRS, PUF60, RAD21,
RAD51, RETREG2, RIF1, RPL29, SAFB, SAT1, SATB1, SERBP1, SERF2, SGSM2, SIN3A, SIRT6, SKIL, SLC25A6, SLC27A6, SMARCA2, SMARCA5, SP1, SRRT, SUMO1, SUMO2, TAF6, TAL1, TALDO1, TCERG1,
THOC7, TNFRSF14, TP53, TP73, TRIM28, TSPAN6, TTR, TXNDC9, UBA3, UBE2I, VIM, XRCC4, YAE1, ZHX1

Link: http://www.ncbi.nlm.nih.gov/gene/1107
